regulation of post-transcriptional gene silencing
Bos taurus, Gene Ontology annotations

Any process that modulates the frequency, rate or extent of the inactivation of gene expression by a posttranscriptional mechanism.

Identifier: GO:0060147
Synonyms: regulation of posttranscriptional gene silencing
Parent terms: is a regulation of gene expression
Regulates: regulates post-transcriptional gene silencing
Child terms with annotated genes: positive regulation of post-transcriptional gene silencing (9); negative regulation of post-transcriptional gene silencing (10); regulation of post-transcriptional gene silencing by regulatory ncRNA (23)
Aspect: biological process
Evidence codes: IEA electronic annotation

Genes annotated directly (1):
- FOCAD (focadhesin): involved in, IEA

Further genes annotated to more specific terms (23):
BCDIN3D, BMP4, DGCR8, DND1, E1BJ20, ELAVL1, ELOC, FXR1, G3MXN8, LIN28A, LIN28B, LOC132343864, LOC132343974, MAEL, PUM1, PUM2, STAT3, TENT2, TGFB1, TIAL1, TRUB1, ZC3H10, ZFP36
